# IST-MES1

Organism: Homo sapiens
Source: Harmonizome dataset COSMIC Cell Line Gene Mutation Profiles
Set type: cell line
Association: gene-cell line associations by mutation of gene in cell line
Measurement: gene mutation by data aggregation

disease: mesothelioma (Cell Line Ontology, CLO_0006972)

Genes (314):
TANC1, SLC38A7, VARS2, SLCO1B1, EML4, ITIH1, CDC25B, CD93, LECT2, ARHGAP11A, ZSCAN5DP, TRAF3IP2, TTF1, PDCL3, PC, ART3, LRGUK, KIF15, GLIS3, CLN6, SPATA31D4, SPTAN1, GBP1, USP47, CP,
PLCD4, ACSL1, PCDHGA6, SLC39A10, FBXO43, MYH4, CCDC140, NEB, TNNI3K, GGA3, PLCB1, DUS1L, PNPLA1, EPPK1, ABCA7, ZP1, RPGR, GRIN2B, ID3, CHL1, DAGLA, OPRK1, FGFRL1, PDZD2, ELMO1,
INPPL1, CATSPERT, KIAA1549, R3HDM1, PRPF4, CCDC141, SLFN12, HS6ST3, MYL10, FBXW2, JADE3, PRELID2, TRO, LEMD3, AFDN, TTLL3, GLB1, PEG3, ABCA3, ZC3HAV1, TG, MUC12, LAMA2, ADGRG3, N4BP2,
RFC4, CACNA1H, RALGAPB, SH3RF1, HYDIN, TENM1, SRRM2, SLX4, ZFP3, OGDHL, KRIT1, MAGEF1, SFXN3, ANO10, NPHP3, DGKI, WNT4, PPA2, PTPN13, ANK3, BSN, YY1AP1, EXD3, FAAH, HEATR1,
ADGRL1, ALDH5A1, PPIE, CLPTM1, SLC26A8, TMEM132D, CYFIP1, STK36, ZNF799, DNAH3, MED26, DPPA3, CNOT3, LRRFIP1, ZW10, WDR33, RAB40AL, SEPHS2, BAP1, CEACAM5, ATP1A2, NR1D1, MLLT1, GAS7, DENND2A,
SRGAP1, CCDC13, ZBTB32, PRDM2, ADRA1A, ZBED5, PKP1, ANKRD11, FZD9, ERICH1, DUOX2, CLNK, PROM2, PALS2, AFF2, CA12, PTGR3, STARD9, PKHD1L1, SIRPB1, ZGLP1, CARMIL2, BMS1, MMACHC, SDK2,
DNAH8, HS6ST1, PKHD1, PIGB, RBMS2, SYTL2, PRSS21, DIO2, ZNF419, CLPB, SCN1A, SIRAL2, MYLK2, PARP8, MRGPRG, SLC26A9, CDRT15, CFHR1, PHKG2, CDC25C, SMARCA4, GASK1B, PLA2R1, MUC5B, COL5A1,
ABLIM3, LAMA1, SMPD3, FBH1, CFAP251, N4BP2L1, TAOK2, ACADS, MDC1, PHLPP2, ISLR, KIAA1671, HLA-C, MTUS1, CLCN4, ZNF608, BAZ1B, ANK2, C3AR1, LCTL, CNTNAP5, INTS2, FAM90A20, SEMA3B, MYO18A,
NLRP5, ZNF148, VPS13C, CSMD1, CLCA2, TNS1, SPAG11B, CACNA1A, MAGI3, ALDH2, TENM2, MUC4, FAM9A, MACF1, MTHFD1L, FCAMR, MAPKAPK2, ZNF382, SLC12A9, CD2, ALPK2, ZNF391, SPHKAP, RASAL1, DAB1,
GPATCH8, UPF1, GAMT, UTP20, RPF1, IL20, MUC5AC, PRKACB, IGSF21, GABRB3, CDC45, TRAM1, WDR11, MYO16, SAMD3, DOK7, TERB1, ECT2L, TMX2, ESF1, CEP290, ZNF785, RIMBP2, ZNF805, TMEM132C,
EML2, SERPINB3, RBSN, ARHGAP39, SH3PXD2B, ROBO2, PHLDB2, MDH1B, CDH9, DNAH10, ADGRG4, LMF1, FAM135B, KAZN, PLA2G4A, ZIM2, STK17A, ATP9A, PTPRU, NFATC3, ABCD3, SCAF1, ZNF729, NOLC1, LANCL3,
ZNF236, GRB10, NDUFAF3, POLN, ARHGAP12, PCDHAC1, MTERF1, IL7R, DCAF15, LCMT2, EXPH5, DOCK11, DDX19B, SNAI3, IFT140, ACE, ATAD2, SLC12A2, TSPAN33, CSNK1G3, ALDH1A2, ZNF646, MYH7B, CFTR, TRPM5,
SPATA31D1, ADAMTS19, ADGRG5, DNAJC12, CYP2A7P1, ZFP37, SIMC1, ACACB, INTS5, RMDN2, CUL9, NFKBID, RAB24, TNFRSF14
